Organism: Homo sapiens
Source: Harmonizome dataset HMDB Metabolites of Enzymes
Set type: metabolite
Association: protein-metabolite associations by manual literature curation
Measurement: association by literature curation

Genes (34):
- APOA1 (apolipoprotein A1)
- APOA4 (apolipoprotein A4)
- APOA5 (apolipoprotein A5)
- APOB (apolipoprotein B)
- APOC3 (apolipoprotein C3)
- APOE (apolipoprotein E)
- CD36 (CD36 molecule (CD36 blood group))
- CEL (carboxyl ester lipase)
- CES1 (carboxylesterase 1)
- CETP (cholesteryl ester transfer protein)
- CPT1A (carnitine palmitoyltransferase 1A)
- CPT1B (carnitine palmitoyltransferase 1B)
- CPT2 (carnitine palmitoyltransferase 2)
- DGAT1 (diacylglycerol O-acyltransferase 1)
- DGAT2 (diacylglycerol O-acyltransferase 2)
- LIPA (lipase A, lysosomal acid type)
- LIPC (lipase C, hepatic type)
- LIPE (lipase E, hormone sensitive type)
- LIPF (lipase F, gastric type)
- LIPG (lipase G, endothelial type)
- LPL (lipoprotein lipase)
- MGLL (monoglyceride lipase)
- MOGAT1 (monoacylglycerol O-acyltransferase 1)
- MOGAT2 (monoacylglycerol O-acyltransferase 2)
- MOGAT3 (monoacylglycerol O-acyltransferase 3)
- MTTP (microsomal triglyceride transfer protein)
- P4HB (prolyl 4-hydroxylase subunit beta)
- PLB1 (phospholipase B1)
- PNLIP (pancreatic lipase)
- PNLIPRP1 (pancreatic lipase related protein 1)
- PNLIPRP2 (pancreatic lipase related protein 2 (gene/pseudogene))
- PNPLA3 (patatin like domain 3, 1-acylglycerol-3-phosphate O-acyltransferase)
- PNPLA4 (patatin like domain 4, phospholipase and triacylglycerol lipase)
- SLC27A1 (solute carrier family 27 member 1)

Gene set: TG(14:0/20:4(8Z,11Z,14Z,17Z)/22:1(13Z))
Link: http://www.hmdb.ca/metabolites/HMDB42824
